# mesenchyme migration

Organism: Xenopus tropicalis
Source: Gene Ontology annotations
Aspect: biological process
Evidence codes: ISS sequence or structural similarity

The process in which the population of cells that make up a mesenchyme undergo directed movement.

Genes annotated directly: acts upstream of or within, ISS (4):
actc1, acta2, acta1, MGC75582

Identifier: GO:0090131
Parent terms: is a tissue migration; part of mesenchyme morphogenesis
